# Joint swelling

Organism: Homo sapiens
Source: Human Phenotype Ontology gene annotations

Genes with this phenotype in their diseases (53):
- ACP5 (acid phosphatase 5, tartrate resistant): Spondyloenchondrodysplasia with immune dysregulation (OMIM:607944, 3/4)
- ANKH (ANKH inorganic pyrophosphate transport regulator): Familial calcium pyrophosphate deposition (ORPHA:1416, very frequent)
- HLA-DRB1 (major histocompatibility complex, class II, DR beta 1): Systemic-onset juvenile idiopathic arthritis (ORPHA:85414, very frequent); Sarcoidosis (ORPHA:797, frequent)
- IL2RB (interleukin 2 receptor subunit beta): Rheumatoid factor-negative polyarticular juvenile idiopathic arthritis (ORPHA:85408, frequent)
- CHEK2 (checkpoint kinase 2): Osteosarcoma (ORPHA:668, frequent)
- CCN2 (cellular communication network factor 2): spondyloepimetaphyseal dysplasia, Li-Shao-Li type (OMIM:621099, 12/14)
- SLCO2A1 (solute carrier organic anion transporter family member 2A1): Pachydermoperiostosis (ORPHA:2796, frequent)
- LACC1 (laccase domain multifunctional purine nucleosidase 1): Systemic-onset juvenile idiopathic arthritis (ORPHA:85414, very frequent)
- NFKBIL1 (NFKB inhibitor like 1): rheumatoid arthritis (OMIM:180300)
- COL5A2 (collagen type V alpha 2 chain): Classical Ehlers-Danlos syndrome (ORPHA:287, occasional)
- TRAPPC2 (trafficking protein particle complex subunit 2): Spondyloepiphyseal dysplasia tarda (ORPHA:93284, frequent)
- LPIN2 (lipin 2): Majeed syndrome (OMIM:609628, 2/2)
- SYK (spleen associated tyrosine kinase): immunodeficiency 82 with systemic inflammation (OMIM:619381, 1/6)
- CIITA (class II major histocompatibility complex transactivator): rheumatoid arthritis (OMIM:180300)
- CD247 (CD247 molecule): Rheumatoid factor-negative polyarticular juvenile idiopathic arthritis (ORPHA:85408, frequent)
- NOD2 (nucleotide binding oligomerization domain containing 2): Blau syndrome (ORPHA:90340, very frequent); Blau syndrome (OMIM:186580)
- DDR2 (discoidin domain receptor tyrosine kinase 2): warburg-cinotti syndrome (OMIM:618175, 4/6)
- FGG (fibrinogen gamma chain): Familial afibrinogenemia (ORPHA:98880, very frequent)
- TNFRSF1A (TNF receptor superfamily member 1A): Intermittent hydrarthrosis (ORPHA:329967, very frequent)
- COL5A1 (collagen type V alpha 1 chain): Classical Ehlers-Danlos syndrome (ORPHA:287, occasional)
- OCRL (OCRL inositol polyphosphate-5-phosphatase): Oculocerebrorenal syndrome of Lowe (ORPHA:534, frequent)
- BTNL2 (butyrophilin like 2): Sarcoidosis (ORPHA:797, frequent)
- F8 (coagulation factor VIII): Moderate hemophilia A (ORPHA:169805, occasional); Severe hemophilia A (ORPHA:169802, frequent)
- SLC22A4 (solute carrier family 22 member 4): rheumatoid arthritis (OMIM:180300)
- RB1 (RB transcriptional corepressor 1): Osteosarcoma (ORPHA:668, frequent)
- IL2RA (interleukin 2 receptor subunit alpha): Rheumatoid factor-negative polyarticular juvenile idiopathic arthritis (ORPHA:85408, frequent)
- ANKRD55 (ankyrin repeat domain 55): Rheumatoid factor-negative polyarticular juvenile idiopathic arthritis (ORPHA:85408, frequent)
- IL1RN (interleukin 1 receptor antagonist): sterile multifocal osteomyelitis with periostitis and pustulosis (OMIM:612852, 9/9)
- IL10 (interleukin 10): rheumatoid arthritis (OMIM:180300)
- GNB2 (G protein subunit beta 2): neurodevelopmental disorder with hypotonia and dysmorphic facies (OMIM:619503, 1/1)
- MIF (macrophage migration inhibitory factor): Systemic-onset juvenile idiopathic arthritis (ORPHA:85414, very frequent)
- PTPN22 (protein tyrosine phosphatase non-receptor type 22): Rheumatoid factor-negative polyarticular juvenile idiopathic arthritis (ORPHA:85408, frequent)
- HFE (homeostatic iron regulator): Symptomatic form of HFE-related hemochromatosis (ORPHA:465508, occasional)
- TNFRSF11B (TNF receptor superfamily member 11b): Familial calcium pyrophosphate deposition (ORPHA:1416, very frequent)
- CCN6 (cellular communication network factor 6): progressive pseudorheumatoid arthropathy of childhood (OMIM:208230); Progressive pseudorheumatoid dysplasia (ORPHA:1159, very frequent)
- STAT4 (signal transducer and activator of transcription 4): Rheumatoid factor-negative polyarticular juvenile idiopathic arthritis (ORPHA:85408, frequent)
- HGD (homogentisate 1,2-dioxygenase): Alkaptonuria (ORPHA:56, very frequent)
- ASAH1 (N-acylsphingosine amidohydrolase 1): Farber disease (ORPHA:333, very frequent); Farber lipogranulomatosis (OMIM:228000, 1/1)
- OTULIN (OTU deubiquitinase with linear linkage specificity): autoinflammation, panniculitis, and dermatosis syndrome, autosomal recessive (OMIM:617099, 3/3)
- TP53 (tumor protein p53): Osteosarcoma (ORPHA:668, frequent)
- ATP7B (ATPase copper transporting beta): Wilson disease (ORPHA:905, very frequent)
- FGB (fibrinogen beta chain): Familial afibrinogenemia (ORPHA:98880, very frequent)
- COL1A1 (collagen type I alpha 1 chain): Classical Ehlers-Danlos syndrome (ORPHA:287, occasional)
- FGA (fibrinogen alpha chain): Familial afibrinogenemia (ORPHA:98880, very frequent)
- AIP (AHR interacting HSP90 co-chaperone): Acromegaly (ORPHA:963, very frequent)
- HLA-B (major histocompatibility complex, class I, B): Reactive arthritis (ORPHA:29207, very frequent)
- CD244 (CD244 molecule): rheumatoid arthritis (OMIM:180300)
- GPR101 (G protein-coupled receptor 101): Acromegaly (ORPHA:963, very frequent)
- IL6 (interleukin 6): Systemic-onset juvenile idiopathic arthritis (ORPHA:85414, very frequent)
- PTPN2 (protein tyrosine phosphatase non-receptor type 2): Rheumatoid factor-negative polyarticular juvenile idiopathic arthritis (ORPHA:85408, frequent)
- MEFV (MEFV innate immunity regulator, pyrin): Intermittent hydrarthrosis (ORPHA:329967, very frequent)
- HPGD (15-hydroxyprostaglandin dehydrogenase): Cranio-osteoarthropathy (ORPHA:1525, frequent); Pachydermoperiostosis (ORPHA:2796, frequent)
- BMP6 (bone morphogenetic protein 6): Symptomatic form of HFE-related hemochromatosis (ORPHA:465508, occasional)

Identifier: HP:0001386
Parent terms: is a Edema; is a Abnormal joint morphology
